Organism: Homo sapiens
Source: Harmonizome dataset GO Biological Process Annotations 2015
Set type: biological process

Genes (44):
- PROX1 (prospero homeobox 1)
- NOTCH1 (notch receptor 1)
- NKX2-5 (NK2 homeobox 5)
- GATA4 (GATA binding protein 4)
- IFT88 (intraflagellar transport 88)
- RARA (retinoic acid receptor alpha)
- SOX4 (SRY-box transcription factor 4)
- DHRS3 (dehydrogenase/reductase 3)
- DVL3 (dishevelled segment polarity protein 3)
- HEYL (hes related family bHLH transcription factor with YRPW motif like)
- TBX2 (T-box transcription factor 2)
- ZFPM2 (zinc finger protein, FOG family member 2)
- WNT11 (Wnt family member 11)
- ISL1 (ISL LIM homeobox 1)
- HEY2 (hes related family bHLH transcription factor with YRPW motif 2)
- CCN1 (cellular communication network factor 1)
- RARB (retinoic acid receptor beta)
- MSX2 (msh homeobox 2)
- EGLN1 (egl-9 family hypoxia inducible factor 1)
- TBX5 (T-box transcription factor 5)
- NOTCH2 (notch receptor 2)
- PARVA (parvin alpha)
- GJA5 (gap junction protein alpha 5)
- FGF8 (fibroblast growth factor 8)
- HEY1 (hes related family bHLH transcription factor with YRPW motif 1)
- CITED2 (Cbp/p300 interacting transactivator with ED-rich tail 2)
- PITX2 (paired like homeodomain 2)
- SAV1 (salvador family WW domain containing protein 1)
- ZFPM1 (zinc finger protein, FOG family member 1)
- TBX3 (T-box transcription factor 3)
- JAG1 (jagged canonical Notch ligand 1)
- ACVR1 (activin A receptor type 1)
- FGFR2 (fibroblast growth factor receptor 2)
- HAND1 (heart and neural crest derivatives expressed 1)
- SOX11 (SRY-box transcription factor 11)
- HES1 (hes family bHLH transcription factor 1)
- FGFRL1 (fibroblast growth factor receptor like 1)
- SMO (smoothened, frizzled class receptor)
- GATA6 (GATA binding protein 6)
- NSD2 (nuclear receptor binding SET domain protein 2)
- TBX1 (T-box transcription factor 1)
- SMAD7 (SMAD family member 7)
- TBX20 (T-box transcription factor 20)
- RBM15 (RNA binding motif protein 15)

Set: cardiac septum morphogenesis
The process in which the anatomical structure of a cardiac septum is generated and organized. A cardiac septum is a partition that separates parts of the heart. (Gene Ontology, GO_0060411)
Link: http://amigo.geneontology.org/amigo/term/GO:0060411
